Gene list: ZNF302 human tf ARCHS4 coexpression
Species: Homo sapiens
Database: Enrichr library ARCHS4 TFs Coexp
Set type: genes whose expression correlates most with the named gene across public RNA-seq samples
Resource: http://amp.pharm.mssm.edu/archs4

Genes (299):
AC000367.1, AC005786.3, AC006509.7, AC007365.4, AC008686.1, AC069154.4, AC073055.2, AC073065.3, AC092933.3, AC105399.2, AC111155.1, AHDC1, ANKS1B, ANO8, AP1M1, APOBEC3D, APOOL, ARHGEF26, ARID3A, ARIH1, ASPA, ATAD3C, ATP6V1G2, AVL9, BACH2,
BCDIN3D, BMPR1B, BPNT1, BRI3, BROX, BTBD7P1, BTN3A2, C1orf122, CABP4, CACNA1A, CACNA1D, CACNG2, CADM1, CAMK2B, CARMIL3, CCDC74A, CCER2, CCNI2, CD47, CDKN1C, CELF5, CEP41, CEP43, CFAP251, CHST5,
CICP27, CNIH2, CNNM2, COA8, COG7, CPEB1, CPNE9, CRB2, CTD-2062F14.2, CTD-2218G20.1, CTD-2550O8.7, CTNNA2, CTXN1, CWC15, CXCL14, DNASE1, DNMT3A, DPP6, DPPA4, DPYSL4, DSPP, EEF1B2, EI24, EMX2, FAM124A,
FBXL18, FEZF2, FGF23, FIMP1, FKBP9P1, FLVCR1, FOXD2, FOXF2, FOXP1, FSCN1P1, GBP1P1, GCM1, GDAP1L1, GDPD1, GDPGP1, GJD2, GMFB, GPLD1, GPM6A, GPR35, GPR85, GTF2H5, GTF2IP13, GUCY2EP, H4C15,
HEPACAM, HES4, HMGN1P14, HNRNPA1P40, HNRNPA1P54, HNRNPABP1, HS3ST1, HS3ST4, HSPA4, HTATSF1P1, INA, INSM1, IRF2BPL, KBTBD13, KCNJ15, KCNJ3, KIF5C, KLHL35, KLK11, KLLN, KRT17P8, KRT8P24, LCMT2, LENG9, LHX5,
LIN52, LINGO1, LIPH, LMOD3, LPAL2, LPAR4, LPIN3, LRAT, LRRC37A, LRRC69, LRRIQ1, LYLDT1, MACC1, MAFF, MAP6, MARCHF6, MARVELD2, MAST4, MAVS, ME2, MEMO1, MIX23, MIXL1, MLLT3, MMAB,
MORC2, MTHFD2P1, MTND3P25, MVK, MYO10, NABP1, NACAD, NDUFV3, NEDD4L, NEDD8, NEGR1, NEK8, NEUROD1, NEUROD2, NHLH1, NICOL1, NME7, NOG, NOVA2, NPB, NPIPA3, NPM1P40, NTNG1, ONECUT3, P2RX2,
PAQR7, PAX5, PCDHA5, PCDHB1, PCDHGA6, PDGFA, PGBD4, PGM5P2, PHC3, PLAG1, PLD5, PLEKHA3, PPARA, PRRG3, PSG2, RAB12, RAD54L2, RHD, RIC8B, RNF122, RNF150, RNF168, ROBO3, RP11-112N23.1, RP11-113I24.1,
RP11-115L11.1, RP11-144O23.22, RP11-179A10.2, RP11-20O24.4, RP11-229P13.2, RP11-24B13.2, RP11-26H16.1, RP11-283C24.2, RP11-290O12.1, RP11-296O14.1, RP11-324H7.1, RP11-325O24.5, RP11-328L11.1, RP11-329N22.2, RP11-346I3.2, RP11-354K4.1, RP11-358L22.2, RP11-366M4.17, RP11-383G10.3, RP11-397E7.1, RP11-44M6.3, RP11-484L7.1, RP11-553E24.1, RP11-617J18.1, RP11-628J14.1,
RP11-667M19.9, RP11-694O4.1, RP11-83M16.1, RP11-93O17.2, RP3-399J4.2, RP3-455H14.1, RP3-499B10.3, RP4-569D19.5, RP4-682E18.1, RP5-1174J21.1, RP5-928E24.4, RPL17P20, RPL17P25, RPL21P135, RPL21P40, RPL34P26, RPL36AP39, RPL36AP43, RPL36AP55, RPL37P6, RPS15AP38, RPS16P9, RPS20P25, RPS4XP11, RPS6KA6,
RPSAP48, RPSAP55, RSKR, RSU1P2, SBK1, SCAND2P, SCLY, SCRT1, SDC3, SENP2, SHOX, SINHCAFP3, SIX3, SLC25A48, SLC2A4, SLC60A2P1, SLITRK2, SLITRK4, SLITRK5, SPATA17, SPATA4, SRPK2P1, STAG2, STUM, SULT1A1,
TAC3, TIMM29, TMEM145, TMEM163, TMEM200C, TNFSF13B, TPH1, TRIM13, TTC28, UBTFL9, UNCX, USP8, VDAC1P10, VDAC1P8, VRK3, YIPF4, Z97634.3, ZBTB8A, ZC3H8, ZFHX2, ZNF26, ZNF414, ZNF688, ZNHIT1
